Signature: StemCell_Singleton08_114genes
Species: Homo sapiens
Database: GeneSigDB
Description: Table S1. Selected genes that are differentially expressed between days 6 and 11 of culture Differentially expressed genes are grouped according to gene ontology terms showing enrichment. Separate values are shown for fold differences in expression (day 11 value divided by day 6 value) in control and In(Lu) cells. Genes showing increased expression during culture have positive values; genes showing decreased expression during culture have negative values.
Tissue: Stem Cell
Study organism: Human
Platform: affy_U133A
Source paper: PMID 18487511, TableS11

Genes (91):
- AC003102.1
- AC133561.1
- ACHE (acetylcholinesterase (Yt blood group))
- ACKR1 (atypical chemokine receptor 1 (Duffy blood group))
- ACVR1B (activin A receptor type 1B)
- AHSP (alpha hemoglobin stabilizing protein)
- AIF1 (allograft inflammatory factor 1)
- AL355922.1
- ALAD (aminolevulinate dehydratase)
- ALAS2 (5'-aminolevulinate synthase 2)
- ANK1 (ankyrin 1)
- AQP1 (aquaporin 1 (Colton blood group))
- AQP3 (aquaporin 3 (Gill blood group))
- ARG1 (arginase 1)
- ART4 (ADP-ribosyltransferase 4 (inactive) (Dombrock blood group))
- BSG (basigin (Ok blood group))
- CBX7 (chromobox 7)
- CD244 (CD244 molecule)
- CD74 (CD74 molecule)
- CTSG (cathepsin G)
- CTSW (cathepsin W)
- ELP1 (elongator acetyltransferase complex subunit 1)
- EPB42 (erythrocyte membrane protein band 4.2)
- EPOR (erythropoietin receptor)
- ERMAP (erythroblast membrane associated protein (Scianna blood group))
- FCER1A (Fc epsilon receptor Ia)
- FCGR2B (Fc gamma receptor IIb)
- GABRA2 (gamma-aminobutyric acid type A receptor subunit alpha2)
- GAD1 (glutamate decarboxylase 1)
- GYPA (glycophorin A (MNS blood group))
- H1-0 (H1.0 linker histone)
- H1-10 (H1.10 linker histone)
- H1-3 (H1.3 linker histone, cluster member)
- H1-4 (H1.4 linker histone, cluster member)
- H1-5 (H1.5 linker histone, cluster member)
- H2AC4 (H2A clustered histone 4)
- H2AC7 (H2A clustered histone 7)
- H2AC8 (H2A clustered histone 8)
- H2AJ (H2A.J histone)
- H2BC12 (H2B clustered histone 12)
- H2BC3 (H2B clustered histone 3)
- H2BC5 (H2B clustered histone 5)
- H2BC7 (H2B clustered histone 7)
- H3C12 (H3 clustered histone 12)
- H3C3 (H3 clustered histone 3)
- H4C1 (H4 clustered histone 1)
- H4C7 (H4 clustered histone 7)
- H4C8 (H4 clustered histone 8)
- H4C9 (H4 clustered histone 9)
- HBBP1 (hemoglobin subunit beta pseudogene 1)
- HBE1 (hemoglobin subunit epsilon 1)
- HBG2 (hemoglobin subunit gamma 2)
- HBZP1 (hemoglobin subunit zeta pseudogene 1)
- HLA-DPA1 (major histocompatibility complex, class II, DP alpha 1)
- HLA-DPB1 (major histocompatibility complex, class II, DP beta 1)
- HLA-DQB1 (major histocompatibility complex, class II, DQ beta 1)
- HLA-DRA (major histocompatibility complex, class II, DR alpha)
- HLA-DRB1 (major histocompatibility complex, class II, DR beta 1)
- HLA-DRB4 (major histocompatibility complex, class II, DR beta 4)
- IFI16 (interferon gamma inducible protein 16)
- IFITM1 (interferon induced transmembrane protein 1)
- IFITM3 (interferon induced transmembrane protein 3)
- IL18 (interleukin 18)
- IL18R1 (interleukin 18 receptor 1)
- IL1B (interleukin 1 beta)
- IL27RA (interleukin 27 receptor subunit alpha)
- LAT (linker for activation of T cells)
- LST1 (leukocyte specific transcript 1)
- LTBR (lymphotoxin beta receptor)
- MNDA (myeloid cell nuclear differentiation antigen)
- MPO (myeloperoxidase)
- NBN (nibrin)
- NCF4 (neutrophil cytosolic factor 4)
- NFE2 (nuclear factor, erythroid 2)
- PAWR (pro-apoptotic WT1 regulator)
- PRG3 (proteoglycan 3, pro eosinophil major basic protein 2)
- PSMB8 (proteasome 20S subunit beta 8)
- PTPRC (protein tyrosine phosphatase receptor type C)
- RAB14 (RAB14, member RAS oncogene family)
- RAD21L1 (RAD21 cohesin complex component like 1)
- RNASE6 (ribonuclease A family member 6)
- RNF125 (ring finger protein 125)
- SERPING1 (serpin family G member 1)
- SLC4A2 (solute carrier family 4 member 2)
- SLC6A8 (solute carrier family 6 member 8)
- SLC6A9 (solute carrier family 6 member 9)
- SPN (sialophorin)
- SYK (spleen associated tyrosine kinase)
- TMOD1 (tropomodulin 1)
- TPSAB1 (tryptase alpha/beta 1)
- UROD (uroporphyrinogen decarboxylase)
